Circadian entrainment
Homo sapiens, miEAA, KEGG mature

microRNAs (1266):
hsa-miR-409-5p, hsa-miR-663a, hsa-miR-1273h-3p, hsa-miR-4519, hsa-miR-367-3p, hsa-miR-361-5p, hsa-miR-4281, hsa-miR-320e, hsa-miR-4270, hsa-miR-3650, hsa-miR-3671, hsa-miR-6734-3p, hsa-miR-3157-3p, hsa-miR-218-2-3p, hsa-miR-874-3p, hsa-miR-4433a-3p, hsa-miR-4511, hsa-miR-34a-5p, hsa-miR-125a-3p, hsa-miR-6792-3p, hsa-miR-522-5p, hsa-miR-147a, hsa-miR-148a-5p, hsa-miR-5700, hsa-miR-627-3p,
hsa-miR-378h, hsa-miR-513c-3p, hsa-miR-548as-5p, hsa-miR-4267, hsa-miR-4677-3p, hsa-miR-876-5p, hsa-miR-767-5p, hsa-miR-3664-3p, hsa-miR-378e, hsa-miR-6502-3p, hsa-miR-130b-3p, hsa-miR-4639-3p, hsa-miR-302e, hsa-miR-633, hsa-miR-223-5p, hsa-miR-6756-3p, hsa-let-7g-3p, hsa-miR-3163, hsa-miR-1268a, hsa-miR-3614-3p, hsa-miR-656-3p, hsa-miR-95-5p, hsa-miR-129-5p, hsa-miR-302d-5p, hsa-miR-1292-3p,
hsa-miR-511-3p, hsa-miR-4723-5p, hsa-miR-3927-5p, hsa-miR-4753-3p, hsa-miR-3148, hsa-miR-513c-5p, hsa-miR-5196-3p, hsa-miR-548e-3p, hsa-miR-4703-3p, hsa-miR-4735-5p, hsa-miR-4253, hsa-miR-3136-5p, hsa-miR-4318, hsa-miR-376a-3p, hsa-miR-887-5p, hsa-miR-607, hsa-miR-5693, hsa-miR-3666, hsa-miR-300, hsa-miR-4659b-5p, hsa-miR-302d-3p, hsa-miR-4713-5p, hsa-miR-4303, hsa-miR-1255b-5p, hsa-miR-340-5p,
hsa-miR-516b-5p, hsa-miR-490-5p, hsa-miR-5706, hsa-miR-8061, hsa-miR-28-5p, hsa-miR-595, hsa-miR-449b-3p, hsa-miR-6827-3p, hsa-miR-6828-5p, hsa-miR-6728-5p, hsa-miR-6758-3p, hsa-miR-1908-5p, hsa-miR-499a-3p, hsa-miR-3689b-3p, hsa-miR-3660, hsa-miR-4305, hsa-miR-4472, hsa-miR-208a-5p, hsa-miR-488-5p, hsa-miR-3938, hsa-miR-18a-5p, hsa-miR-4716-3p, hsa-miR-6721-5p, hsa-miR-4306, hsa-miR-6857-5p,
hsa-miR-4761-3p, hsa-miR-20b-5p, hsa-miR-216a-5p, hsa-miR-6829-3p, hsa-miR-8066, hsa-miR-6125, hsa-miR-4783-5p, hsa-miR-518d-5p, hsa-miR-4725-5p, hsa-miR-149-3p, hsa-miR-629-3p, hsa-miR-199a-3p, hsa-miR-6500-3p, hsa-miR-4492, hsa-miR-146a-5p, hsa-miR-3184-3p, hsa-miR-203a-3p, hsa-miR-657, hsa-miR-6743-5p, hsa-miR-590-5p, hsa-miR-6831-5p, hsa-miR-7112-3p, hsa-miR-1470, hsa-miR-195-5p, hsa-miR-4420,
hsa-miR-1227-3p, hsa-miR-190a-3p, hsa-miR-4671-3p, hsa-miR-8081, hsa-miR-625-3p, hsa-miR-4301, hsa-miR-4782-5p, hsa-miR-29b-2-5p, hsa-miR-152-5p, hsa-miR-6869-5p, hsa-miR-92b-5p, hsa-miR-330-3p, hsa-miR-4704-5p, hsa-miR-5010-3p, hsa-miR-3609, hsa-miR-18a-3p, hsa-miR-106a-5p, hsa-let-7a-2-3p, hsa-miR-6827-5p, hsa-miR-432-3p, hsa-let-7d-5p, hsa-miR-449a, hsa-miR-3667-3p, hsa-miR-139-5p, hsa-miR-519a-5p,
hsa-miR-1910-3p, hsa-miR-4271, hsa-miR-758-5p, hsa-miR-150-5p, hsa-miR-208b-3p, hsa-miR-6858-5p, hsa-miR-6879-3p, hsa-miR-454-5p, hsa-miR-4653-3p, hsa-miR-4695-5p, hsa-miR-3919, hsa-miR-5089-5p, hsa-miR-6720-5p, hsa-miR-519c-3p, hsa-miR-1307-3p, hsa-miR-6785-5p, hsa-miR-8077, hsa-miR-3189-3p, hsa-miR-548k, hsa-miR-1912-3p, hsa-miR-4311, hsa-miR-6889-5p, hsa-miR-29c-3p, hsa-miR-5699-5p, hsa-let-7c-3p,
hsa-miR-4699-3p, hsa-miR-2116-3p, hsa-miR-3123, hsa-miR-573, hsa-miR-6887-5p, hsa-miR-338-3p, hsa-miR-126-3p, hsa-miR-6821-5p, hsa-miR-7154-3p, hsa-miR-4524b-3p, hsa-miR-548o-3p, hsa-miR-718, hsa-miR-6853-5p, hsa-miR-1252-3p, hsa-miR-1193, hsa-miR-6777-3p, hsa-miR-320a-3p, hsa-miR-136-5p, hsa-miR-450b-5p, hsa-miR-340-3p, hsa-miR-151a-3p, hsa-miR-320b, hsa-miR-128-3p, hsa-miR-181b-2-3p, hsa-miR-6768-5p,
hsa-miR-3180-3p, hsa-miR-3941, hsa-miR-16-5p, hsa-miR-519b-3p, hsa-miR-548an, hsa-miR-7110-3p, hsa-miR-940, hsa-miR-4478, hsa-miR-3162-3p, hsa-miR-548aj-5p, hsa-miR-1238-3p, hsa-miR-30c-5p, hsa-miR-585-3p, hsa-miR-5197-3p, hsa-miR-7977, hsa-miR-23c, hsa-miR-3924, hsa-miR-3074-3p, hsa-miR-371a-3p, hsa-miR-6845-5p, hsa-miR-5193, hsa-miR-6780a-5p, hsa-let-7a-3p, hsa-miR-6074, hsa-miR-3065-5p,
hsa-miR-6750-5p, hsa-miR-1468-3p, hsa-miR-363-5p, hsa-miR-499b-3p, hsa-miR-520a-3p, hsa-miR-7973, hsa-miR-3122, hsa-miR-4772-3p, hsa-miR-766-5p, hsa-miR-100-5p, hsa-miR-3658, hsa-miR-3690, hsa-miR-4701-5p, hsa-miR-6741-3p, hsa-miR-3150b-3p, hsa-miR-8074, hsa-miR-4446-5p, hsa-miR-4441, hsa-miR-6886-3p, hsa-miR-21-5p, hsa-miR-512-5p, hsa-miR-6795-3p, hsa-miR-580-5p, hsa-miR-4693-3p, hsa-miR-372-3p,
hsa-miR-5194, hsa-miR-4668-5p, hsa-miR-6841-3p, hsa-miR-190a-5p, hsa-miR-2110, hsa-miR-4280, hsa-miR-6782-3p, hsa-miR-4428, hsa-miR-382-3p, hsa-miR-3156-3p, hsa-miR-7847-3p, hsa-miR-8072, hsa-miR-4262, hsa-miR-6751-3p, hsa-miR-130a-3p, hsa-miR-4700-5p, hsa-miR-548ap-5p, hsa-miR-3157-5p, hsa-miR-301b-3p, hsa-miR-5692a, hsa-miR-2115-3p, hsa-miR-3606-3p, hsa-miR-6884-3p, hsa-miR-4760-3p, hsa-miR-1909-3p,
hsa-miR-6130, hsa-miR-107, hsa-miR-4447, hsa-miR-651-3p, hsa-miR-5692b, hsa-miR-873-5p, hsa-miR-494-3p, hsa-miR-1290, hsa-miR-665, hsa-miR-585-5p, hsa-miR-4304, hsa-miR-101-5p, hsa-miR-4295, hsa-miR-564, hsa-miR-3185, hsa-miR-6722-3p, hsa-miR-216a-3p, hsa-miR-548v, hsa-miR-2276-3p, hsa-miR-4680-5p, hsa-miR-4656, hsa-miR-378i, hsa-miR-501-5p, hsa-miR-4707-3p, hsa-miR-550a-3p,
hsa-miR-4777-5p, hsa-miR-891a-3p, hsa-miR-197-3p, hsa-miR-4540, hsa-miR-192-3p, hsa-miR-4663, hsa-miR-4801, hsa-miR-548a-3p, hsa-miR-212-5p, hsa-miR-106a-3p, hsa-miR-138-2-3p, hsa-miR-4644, hsa-miR-6755-5p, hsa-miR-99a-5p, hsa-miR-3169, hsa-miR-376c-3p, hsa-miR-3616-3p, hsa-miR-3910, hsa-miR-486-3p, hsa-miR-141-5p, hsa-miR-7850-5p, hsa-miR-3686, hsa-miR-3195, hsa-miR-3184-5p, hsa-miR-510-5p,
hsa-miR-645, hsa-miR-6738-5p, hsa-miR-1224-3p, hsa-miR-6817-3p, hsa-miR-3978, hsa-miR-542-3p, hsa-miR-4426, hsa-miR-9500, hsa-miR-762, hsa-miR-520c-5p, hsa-miR-376a-5p, hsa-miR-6769b-3p, hsa-miR-518e-5p, hsa-miR-6765-5p, hsa-miR-4762-5p, hsa-miR-222-5p, hsa-miR-4662a-3p, hsa-miR-4325, hsa-miR-5187-5p, hsa-miR-6877-3p, hsa-miR-4795-5p, hsa-miR-493-5p, hsa-miR-6734-5p, hsa-miR-920, hsa-miR-4500,
hsa-miR-4796-3p, hsa-miR-377-3p, hsa-miR-7156-3p, hsa-miR-2467-3p, hsa-miR-627-5p, hsa-miR-4725-3p, hsa-miR-548ar-3p, hsa-miR-4287, hsa-miR-654-5p, hsa-miR-6165, hsa-miR-4717-5p, hsa-miR-3167, hsa-miR-3942-5p, hsa-miR-8088, hsa-miR-15b-5p, hsa-miR-382-5p, hsa-miR-98-3p, hsa-miR-145-3p, hsa-miR-4787-5p, hsa-miR-6867-5p, hsa-miR-29a-3p, hsa-miR-4719, hsa-miR-4518, hsa-miR-520h, hsa-miR-548ah-5p,
hsa-miR-30d-5p, hsa-miR-1537-5p, hsa-miR-655-3p, hsa-miR-4533, hsa-miR-502-3p, hsa-miR-6754-5p, hsa-miR-593-5p, hsa-miR-196a-5p, hsa-miR-4328, hsa-miR-3944-5p, hsa-miR-520b-3p, hsa-miR-1261, hsa-miR-668-3p, hsa-miR-367-5p, hsa-miR-6834-5p, hsa-miR-526a-5p, hsa-miR-7113-3p, hsa-miR-502-5p, hsa-miR-193b-3p, hsa-miR-6883-5p, hsa-miR-122-3p, hsa-miR-6858-3p, hsa-miR-146a-3p, hsa-miR-557, hsa-miR-6862-5p,
hsa-miR-206, hsa-miR-548au-5p, hsa-miR-374c-5p, hsa-miR-891a-5p, hsa-miR-1972, hsa-miR-1228-3p, hsa-miR-4487, hsa-miR-92a-2-5p, hsa-miR-6868-3p, hsa-miR-5580-3p, hsa-miR-3692-3p, hsa-miR-579-3p, hsa-miR-16-2-3p, hsa-miR-3913-5p, hsa-miR-15a-5p, hsa-miR-8485, hsa-miR-3622a-3p, hsa-miR-520c-3p, hsa-miR-30c-1-3p, hsa-miR-1323, hsa-miR-6786-3p, hsa-miR-769-5p, hsa-miR-3116, hsa-miR-212-3p, hsa-miR-6832-5p,
hsa-miR-5004-3p, hsa-miR-3622b-5p, hsa-miR-548aq-5p, hsa-miR-6791-5p, hsa-miR-6816-3p, hsa-miR-578, hsa-miR-3616-5p, hsa-miR-3120-3p, hsa-miR-7705, hsa-miR-1296-5p, hsa-miR-3142, hsa-miR-373-5p, hsa-miR-3915, hsa-miR-1268b, hsa-miR-153-5p, hsa-miR-744-5p, hsa-miR-335-3p, hsa-miR-6846-5p, hsa-miR-4739, hsa-miR-451a, hsa-miR-4685-3p, hsa-miR-4763-3p, hsa-miR-548c-5p, hsa-miR-3180, hsa-miR-34c-5p,
hsa-miR-6808-5p, hsa-miR-5584-5p, hsa-miR-623, hsa-miR-4279, hsa-miR-4510, hsa-miR-3130-5p, hsa-miR-378b, hsa-miR-5006-3p, hsa-miR-501-3p, hsa-miR-181d-5p, hsa-miR-425-5p, hsa-miR-6890-3p, hsa-miR-4525, hsa-miR-1279, hsa-miR-195-3p, hsa-miR-4691-3p, hsa-miR-4775, hsa-miR-3140-3p, hsa-miR-1296-3p, hsa-miR-1246, hsa-miR-8076, hsa-miR-543, hsa-miR-497-5p, hsa-miR-518f-5p, hsa-miR-6868-5p,
hsa-miR-937-5p, hsa-miR-559, hsa-miR-548bb-5p, hsa-miR-363-3p, hsa-miR-6516-5p, hsa-miR-2392, hsa-miR-6752-5p, hsa-miR-5787, hsa-miR-4458, hsa-miR-6872-3p, hsa-miR-548l, hsa-miR-4297, hsa-miR-466, hsa-miR-122b-5p, hsa-miR-8082, hsa-miR-1295b-5p, hsa-miR-4760-5p, hsa-miR-6732-5p, hsa-miR-5001-5p, hsa-miR-410-3p, hsa-miR-5589-3p, hsa-miR-6780a-3p, hsa-miR-375-3p, hsa-miR-4789-3p, hsa-let-7f-1-3p,
hsa-miR-519e-5p, hsa-miR-6798-5p, hsa-miR-571, hsa-miR-2355-5p, hsa-miR-495-5p, hsa-miR-4691-5p, hsa-miR-4659b-3p, hsa-miR-4425, hsa-miR-6745, hsa-miR-4762-3p, hsa-miR-660-3p, hsa-miR-103a-2-5p, hsa-miR-6832-3p, hsa-miR-4778-5p, hsa-miR-1226-3p, hsa-miR-18b-5p, hsa-miR-526b-5p, hsa-miR-574-5p, hsa-miR-8063, hsa-miR-616-5p, hsa-miR-6881-3p, hsa-miR-185-3p, hsa-miR-3659, hsa-miR-130a-5p, hsa-miR-6807-5p,
hsa-miR-4439, hsa-miR-588, hsa-miR-3678-3p, hsa-miR-519c-5p, hsa-miR-6750-3p, hsa-miR-5692c, hsa-miR-182-5p, hsa-miR-331-3p, hsa-miR-7110-5p, hsa-miR-888-3p, hsa-miR-181a-5p, hsa-miR-98-5p, hsa-miR-1324, hsa-miR-222-3p, hsa-miR-7158-3p, hsa-miR-6833-3p, hsa-miR-100-3p, hsa-miR-8085, hsa-miR-5192, hsa-miR-4728-5p, hsa-let-7e-5p, hsa-let-7i-5p, hsa-miR-154-3p, hsa-miR-26b-5p, hsa-miR-539-5p,
hsa-miR-7114-5p, hsa-miR-3138, hsa-miR-122b-3p, hsa-miR-1185-2-3p, hsa-miR-4638-5p, hsa-miR-5003-5p, hsa-miR-3190-3p, hsa-miR-598-3p, hsa-miR-204-5p, hsa-miR-6128, hsa-miR-3129-5p, hsa-miR-548b-5p, hsa-let-7b-5p, hsa-miR-4436b-5p, hsa-miR-6079, hsa-miR-555, hsa-miR-6727-3p, hsa-miR-301a-3p, hsa-miR-5586-3p, hsa-miR-1267, hsa-miR-548ba, hsa-miR-6882-5p, hsa-miR-122-5p, hsa-miR-519b-5p, hsa-miR-199b-3p,
hsa-miR-1299, hsa-miR-4768-5p, hsa-miR-3622a-5p, hsa-miR-6780b-3p, hsa-miR-4252, hsa-miR-3147, hsa-miR-889-3p, hsa-miR-450a-1-3p, hsa-miR-4437, hsa-miR-6749-3p, hsa-miR-664b-3p, hsa-miR-3679-5p, hsa-miR-23b-3p, hsa-miR-5581-5p, hsa-miR-215-5p, hsa-miR-3691-3p, hsa-miR-320d, hsa-miR-224-5p, hsa-miR-21-3p, hsa-miR-4261, hsa-miR-570-5p, hsa-miR-3936, hsa-miR-6760-3p, hsa-miR-7703, hsa-miR-874-5p,
hsa-miR-6715b-5p, hsa-miR-302c-3p, hsa-miR-185-5p, hsa-miR-450a-2-3p, hsa-miR-6840-3p, hsa-miR-1265, hsa-miR-3180-5p, hsa-miR-128-2-5p, hsa-miR-520g-3p, hsa-miR-106b-5p, hsa-miR-371b-5p, hsa-miR-4649-5p, hsa-miR-130b-5p, hsa-miR-4642, hsa-miR-4482-5p, hsa-miR-6731-5p, hsa-miR-3065-3p, hsa-miR-6888-5p, hsa-miR-3127-3p, hsa-miR-1284, hsa-miR-6763-5p, hsa-miR-4260, hsa-miR-4688, hsa-miR-190b-5p, hsa-miR-4742-3p,
hsa-miR-8080, hsa-miR-34a-3p, hsa-miR-6792-5p, hsa-miR-4423-5p, hsa-miR-146b-3p, hsa-miR-5001-3p, hsa-miR-302a-3p, hsa-miR-6797-5p, hsa-miR-4770, hsa-miR-378a-3p, hsa-miR-4453, hsa-miR-6873-3p, hsa-miR-3925-5p, hsa-miR-3907, hsa-miR-154-5p, hsa-miR-3927-3p, hsa-miR-29b-3p, hsa-miR-144-3p, hsa-miR-548a-5p, hsa-miR-7855-5p, hsa-miR-4706, hsa-miR-3612, hsa-miR-19a-5p, hsa-miR-1249-5p, hsa-miR-6777-5p,
hsa-miR-1287-5p, hsa-miR-181c-5p, hsa-miR-20a-5p, hsa-miR-576-3p, hsa-miR-6505-5p, hsa-miR-5697, hsa-miR-544b, hsa-miR-30c-2-3p, hsa-miR-877-3p, hsa-miR-2278, hsa-miR-3689c, hsa-miR-19b-3p, hsa-miR-6778-5p, hsa-miR-218-5p, hsa-miR-6791-3p, hsa-miR-4310, hsa-miR-500b-3p, hsa-miR-4729, hsa-miR-6894-5p, hsa-miR-6780b-5p, hsa-miR-192-5p, hsa-miR-103a-3p, hsa-miR-485-3p, hsa-miR-4660, hsa-miR-6509-3p,
hsa-miR-196b-5p, hsa-miR-6514-3p, hsa-miR-3130-3p, hsa-miR-548g-5p, hsa-miR-4448, hsa-miR-3614-5p, hsa-miR-4324, hsa-miR-6893-5p, hsa-miR-5190, hsa-miR-1251-3p, hsa-miR-1266-3p, hsa-miR-4778-3p, hsa-miR-365a-3p, hsa-miR-93-5p, hsa-miR-4659a-3p, hsa-miR-6870-5p, hsa-miR-6736-3p, hsa-miR-3175, hsa-miR-22-3p, hsa-miR-548n, hsa-miR-4670-5p, hsa-miR-422a, hsa-miR-2277-3p, hsa-miR-4803, hsa-miR-1276,
hsa-miR-25-3p, hsa-miR-92a-3p, hsa-miR-4508, hsa-miR-939-5p, hsa-miR-132-3p, hsa-miR-432-5p, hsa-miR-6729-5p, hsa-miR-4698, hsa-miR-1225-3p, hsa-miR-181b-5p, hsa-miR-1915-5p, hsa-miR-493-3p, hsa-miR-1200, hsa-miR-520e-3p, hsa-miR-4678, hsa-miR-214-3p, hsa-miR-6810-5p, hsa-miR-208b-5p, hsa-miR-6809-3p, hsa-miR-6776-3p, hsa-miR-890, hsa-miR-6800-3p, hsa-miR-381-3p, hsa-miR-5003-3p, hsa-miR-3187-3p,
hsa-miR-6501-3p, hsa-miR-7-5p, hsa-miR-7515, hsa-miR-483-5p, hsa-miR-567, hsa-miR-634, hsa-miR-302b-5p, hsa-miR-892c-5p, hsa-miR-4647, hsa-miR-766-3p, hsa-miR-512-3p, hsa-miR-4753-5p, hsa-miR-8083, hsa-miR-5582-3p, hsa-miR-4430, hsa-miR-4520-3p, hsa-miR-6083, hsa-miR-211-5p, hsa-miR-6835-3p, hsa-miR-548az-3p, hsa-miR-4538, hsa-miR-5011-5p, hsa-miR-10a-5p, hsa-miR-323b-3p, hsa-miR-6884-5p,
hsa-miR-5581-3p, hsa-miR-4710, hsa-miR-4722-3p, hsa-miR-744-3p, hsa-miR-613, hsa-miR-3928-3p, hsa-miR-7851-3p, hsa-let-7f-5p, hsa-miR-6124, hsa-miR-615-3p, hsa-miR-96-5p, hsa-miR-324-3p, hsa-miR-552-5p, hsa-miR-125b-2-3p, hsa-miR-6719-3p, hsa-miR-4696, hsa-miR-1227-5p, hsa-miR-423-5p, hsa-miR-3201, hsa-miR-34b-3p, hsa-miR-1275, hsa-miR-7854-3p, hsa-miR-4756-5p, hsa-miR-6772-5p, hsa-miR-6073,
hsa-miR-181a-2-3p, hsa-miR-4534, hsa-miR-5571-5p, hsa-miR-3681-3p, hsa-miR-526b-3p, hsa-miR-6747-5p, hsa-miR-6814-5p, hsa-miR-4514, hsa-miR-548j-5p, hsa-miR-374a-3p, hsa-miR-216b-5p, hsa-miR-4438, hsa-miR-548ad-5p, hsa-miR-548ab, hsa-miR-6806-5p, hsa-miR-3133, hsa-miR-24-3p, hsa-miR-942-5p, hsa-miR-183-5p, hsa-miR-568, hsa-miR-4738-5p, hsa-miR-1252-5p, hsa-miR-532-3p, hsa-miR-5010-5p, hsa-miR-143-3p,
hsa-miR-297, hsa-miR-1234-3p, hsa-miR-7111-5p, hsa-miR-30b-3p, hsa-miR-891b, hsa-miR-4718, hsa-miR-4479, hsa-miR-101-3p, hsa-miR-1183, hsa-miR-200b-3p, hsa-miR-6089, hsa-miR-211-3p, hsa-miR-7151-3p, hsa-miR-4742-5p, hsa-miR-412-3p, hsa-miR-221-5p, hsa-miR-1539, hsa-miR-6511a-5p, hsa-miR-6788-5p, hsa-miR-208a-3p, hsa-miR-3914, hsa-miR-6849-3p, hsa-miR-6819-3p, hsa-miR-4780, hsa-miR-1182,
hsa-miR-3973, hsa-miR-938, hsa-miR-4530, hsa-miR-4283, hsa-miR-4695-3p, hsa-miR-548e-5p, hsa-miR-561-3p, hsa-miR-6875-5p, hsa-miR-1255a, hsa-miR-548y, hsa-let-7f-2-3p, hsa-miR-377-5p, hsa-miR-4524a-3p, hsa-miR-6847-3p, hsa-miR-513a-5p, hsa-miR-6870-3p, hsa-miR-186-3p, hsa-miR-6789-3p, hsa-miR-548i, hsa-miR-5088-3p, hsa-miR-302c-5p, hsa-miR-3680-3p, hsa-miR-548av-5p, hsa-miR-650, hsa-miR-125b-5p,
hsa-miR-378d, hsa-miR-1304-3p, hsa-miR-1179, hsa-miR-17-3p, hsa-miR-5698, hsa-miR-6804-5p, hsa-miR-32-5p, hsa-miR-4740-5p, hsa-miR-6715a-3p, hsa-miR-1-3p, hsa-miR-376b-3p, hsa-miR-4635, hsa-miR-30a-5p, hsa-miR-4477b, hsa-miR-4539, hsa-miR-5000-5p, hsa-miR-498-5p, hsa-miR-6088, hsa-miR-4735-3p, hsa-miR-2277-5p, hsa-miR-3160-3p, hsa-miR-6787-5p, hsa-miR-215-3p, hsa-miR-4513, hsa-miR-4457,
hsa-miR-6770-5p, hsa-miR-7157-5p, hsa-miR-4708-5p, hsa-miR-6515-3p, hsa-miR-4999-5p, hsa-miR-4756-3p, hsa-miR-4505, hsa-miR-8089, hsa-miR-221-3p, hsa-miR-6887-3p, hsa-miR-6781-3p, hsa-miR-142-3p, hsa-miR-4640-5p, hsa-miR-4733-3p, hsa-miR-143-5p, hsa-miR-1247-3p, hsa-miR-676-5p, hsa-miR-6842-5p, hsa-miR-1911-5p, hsa-miR-525-5p, hsa-let-7b-3p, hsa-miR-4526, hsa-miR-433-3p, hsa-miR-2682-3p, hsa-miR-614,
hsa-miR-6090, hsa-miR-648, hsa-miR-4257, hsa-miR-1250-3p, hsa-miR-6811-3p, hsa-miR-33b-5p, hsa-miR-500a-5p, hsa-miR-3150a-3p, hsa-miR-6747-3p, hsa-miR-3605-5p, hsa-miR-205-5p, hsa-miR-454-3p, hsa-miR-6773-3p, hsa-miR-6871-3p, hsa-miR-548f-3p, hsa-miR-3606-5p, hsa-miR-4444, hsa-miR-8055, hsa-miR-4263, hsa-miR-505-3p, hsa-miR-6771-5p, hsa-miR-6512-3p, hsa-miR-19a-3p, hsa-miR-4703-5p, hsa-miR-4675,
hsa-miR-4721, hsa-miR-4755-5p, hsa-miR-1321, hsa-miR-302f, hsa-miR-6133, hsa-miR-6856-5p, hsa-miR-943, hsa-miR-3183, hsa-miR-3689a-3p, hsa-miR-519d-5p, hsa-miR-5590-5p, hsa-miR-328-5p, hsa-miR-30e-5p, hsa-miR-30b-5p, hsa-miR-515-5p, hsa-miR-6873-5p, hsa-miR-16-1-3p, hsa-miR-1-5p, hsa-miR-423-3p, hsa-miR-4768-3p, hsa-miR-541-3p, hsa-miR-6838-5p, hsa-miR-6730-3p, hsa-miR-3943, hsa-miR-5572,
hsa-miR-548h-5p, hsa-miR-9-3p, hsa-miR-6086, hsa-miR-1266-5p, hsa-miR-6078, hsa-miR-7856-5p, hsa-miR-34b-5p, hsa-miR-495-3p, hsa-miR-4722-5p, hsa-miR-6499-3p, hsa-miR-6132, hsa-miR-6861-5p, hsa-miR-4665-5p, hsa-miR-6514-5p, hsa-miR-5087, hsa-miR-505-5p, hsa-miR-373-3p, hsa-miR-3675-3p, hsa-miR-4773, hsa-miR-4282, hsa-miR-1237-5p, hsa-miR-184, hsa-miR-4715-5p, hsa-miR-8064, hsa-miR-487a-3p,
hsa-miR-6726-5p, hsa-miR-23a-3p, hsa-miR-6859-3p, hsa-miR-484, hsa-miR-1208, hsa-miR-3196, hsa-miR-548w, hsa-miR-302b-3p, hsa-miR-520f-3p, hsa-miR-4766-5p, hsa-miR-7111-3p, hsa-miR-1827, hsa-miR-425-3p, hsa-miR-4741, hsa-miR-28-3p, hsa-miR-4731-5p, hsa-let-7a-5p, hsa-miR-6512-5p, hsa-miR-4692, hsa-miR-6085, hsa-miR-4697-5p, hsa-miR-550b-2-5p, hsa-miR-34c-3p, hsa-miR-455-3p, hsa-miR-6848-5p,
hsa-miR-1976, hsa-miR-3145-5p, hsa-miR-7160-3p, hsa-miR-365b-3p, hsa-miR-6883-3p, hsa-miR-8073, hsa-miR-27b-5p, hsa-miR-128-1-5p, hsa-miR-4779, hsa-miR-142-5p, hsa-miR-548o-5p, hsa-miR-4650-5p, hsa-miR-3652, hsa-miR-378f, hsa-miR-4284, hsa-miR-3139, hsa-miR-3665, hsa-miR-6779-5p, hsa-miR-138-5p, hsa-miR-647, hsa-miR-4498, hsa-miR-3929, hsa-miR-1248, hsa-miR-548f-5p, hsa-miR-4776-3p,
hsa-miR-369-3p, hsa-miR-1244, hsa-miR-153-3p, hsa-miR-4672, hsa-miR-6854-3p, hsa-miR-3177-3p, hsa-miR-548c-3p, hsa-miR-1245b-5p, hsa-miR-6875-3p, hsa-miR-4709-3p, hsa-miR-431-5p, hsa-miR-4802-3p, hsa-miR-490-3p, hsa-miR-520g-5p, hsa-miR-6513-5p, hsa-miR-362-3p, hsa-miR-4662b, hsa-miR-4274, hsa-miR-664a-3p, hsa-miR-1185-5p, hsa-miR-6795-5p, hsa-miR-4455, hsa-miR-875-3p, hsa-miR-548ai, hsa-miR-4793-5p,
hsa-miR-6851-5p, hsa-miR-619-3p, hsa-miR-6833-5p, hsa-miR-4769-3p, hsa-miR-586, hsa-miR-4639-5p, hsa-miR-548s, hsa-miR-3911, hsa-miR-519a-3p, hsa-miR-619-5p, hsa-miR-653-5p, hsa-miR-4791, hsa-miR-1304-5p, hsa-miR-4469, hsa-miR-877-5p, hsa-miR-4667-3p, hsa-miR-636, hsa-miR-6885-5p, hsa-miR-3622b-3p, hsa-miR-4323, hsa-miR-1273h-5p, hsa-miR-6845-3p, hsa-miR-2114-5p, hsa-miR-548ak, hsa-miR-6508-3p,
hsa-miR-584-5p, hsa-miR-6506-5p, hsa-miR-6808-3p, hsa-miR-6758-5p, hsa-miR-4486, hsa-miR-5004-5p, hsa-miR-3151-3p, hsa-miR-19b-1-5p, hsa-miR-4529-5p, hsa-miR-17-5p, hsa-miR-6793-3p, hsa-miR-4689, hsa-miR-513b-5p, hsa-miR-7106-5p, hsa-miR-378c, hsa-miR-4313, hsa-miR-3917, hsa-miR-6822-5p, hsa-miR-3149, hsa-let-7c-5p, hsa-miR-135a-3p, hsa-miR-1301-3p, hsa-miR-670-3p, hsa-miR-4784, hsa-miR-548ay-5p,
hsa-miR-7160-5p, hsa-miR-27a-3p, hsa-miR-513a-3p, hsa-miR-1226-5p, hsa-miR-523-5p, hsa-miR-296-5p, hsa-miR-4435, hsa-miR-922, hsa-miR-335-5p, hsa-miR-6501-5p, hsa-miR-1224-5p, hsa-miR-19b-2-5p, hsa-miR-603, hsa-miR-4668-3p, hsa-miR-6816-5p, hsa-miR-6885-3p, hsa-miR-210-3p, hsa-miR-324-5p, hsa-miR-6778-3p, hsa-miR-6836-5p, hsa-miR-6503-3p, hsa-miR-1199-5p, hsa-miR-219a-5p, hsa-miR-329-3p, hsa-miR-4666a-3p,
hsa-miR-4667-5p, hsa-miR-424-5p, hsa-miR-3619-3p, hsa-miR-5089-3p, hsa-miR-4711-5p, hsa-miR-18b-3p, hsa-miR-589-3p, hsa-miR-485-5p, hsa-miR-548x-5p, hsa-miR-139-3p, hsa-miR-6815-3p, hsa-miR-548ar-5p, hsa-miR-3922-5p, hsa-miR-219b-5p, hsa-miR-1185-1-3p, hsa-miR-921, hsa-miR-3617-5p, hsa-miR-3160-5p, hsa-miR-1207-5p, hsa-miR-3152-3p, hsa-miR-765, hsa-miR-519d-3p, hsa-miR-6129, hsa-miR-548b-3p, hsa-miR-5586-5p,
hsa-miR-3064-3p, hsa-miR-7107-5p, hsa-miR-5579-3p, hsa-miR-770-5p, hsa-miR-1277-5p, hsa-miR-4300, hsa-miR-576-5p, hsa-miR-124-3p, hsa-miR-27b-3p, hsa-let-7g-5p, hsa-miR-5587-3p, hsa-miR-5590-3p, hsa-miR-520a-5p, hsa-miR-548am-5p, hsa-miR-935, hsa-miR-3613-3p, hsa-miR-4714-5p, hsa-miR-4659a-5p, hsa-miR-4723-3p, hsa-miR-4731-3p, hsa-miR-3960, hsa-miR-6794-5p, hsa-miR-6127, hsa-miR-641, hsa-miR-5696,
hsa-miR-4643, hsa-miR-148a-3p, hsa-miR-5088-5p, hsa-miR-504-3p, hsa-miR-10b-5p, hsa-miR-6825-5p, hsa-miR-539-3p, hsa-miR-4286, hsa-miR-188-3p, hsa-miR-214-5p, hsa-miR-4724-5p, hsa-miR-371b-3p, hsa-miR-5702, hsa-miR-3529-3p, hsa-miR-6855-3p, hsa-miR-6838-3p, hsa-miR-4649-3p, hsa-miR-5591-5p, hsa-miR-1305, hsa-miR-6077, hsa-miR-548ae-5p, hsa-miR-133a-3p, hsa-miR-9-5p, hsa-miR-7702, hsa-miR-483-3p,
hsa-miR-583, hsa-miR-548m, hsa-miR-3154, hsa-miR-148b-3p, hsa-miR-6846-3p, hsa-miR-2276-5p, hsa-miR-4269, hsa-miR-92b-3p, hsa-miR-4489, hsa-miR-155-5p, hsa-miR-6762-5p, hsa-miR-570-3p, hsa-miR-1288-5p, hsa-miR-548ag, hsa-miR-8054, hsa-miR-4726-5p, hsa-miR-6515-5p, hsa-miR-4468, hsa-miR-1343-5p, hsa-miR-3689d, hsa-miR-5589-5p, hsa-miR-5047, hsa-miR-1914-3p, hsa-miR-5688, hsa-miR-3126-5p,
hsa-miR-644a, hsa-miR-187-5p, hsa-miR-4728-3p, hsa-miR-186-5p, hsa-miR-4789-5p, hsa-miR-885-3p, hsa-miR-302a-5p, hsa-miR-5690, hsa-miR-708-5p, hsa-miR-6836-3p, hsa-miR-33a-5p, hsa-miR-4749-5p, hsa-miR-5682, hsa-miR-625-5p, hsa-miR-320c, hsa-miR-5189-3p, hsa-miR-4480, hsa-miR-3937, hsa-miR-181b-3p, hsa-miR-6867-3p, hsa-miR-10b-3p, hsa-miR-3135b, hsa-miR-548aw, hsa-miR-659-3p, hsa-miR-507,
hsa-miR-6813-5p, hsa-miR-6842-3p, hsa-miR-590-3p, hsa-miR-452-3p, hsa-miR-548d-5p, hsa-miR-1253, hsa-miR-411-5p, hsa-miR-448, hsa-miR-520d-3p, hsa-miR-6799-5p, hsa-miR-4736, hsa-miR-3165, hsa-miR-6504-3p, hsa-miR-4488, hsa-miR-1197, hsa-miR-582-5p
